microRNA set: Precursor cell lymphoblastic leukemia-lymphoma
Species: Homo sapiens
Database: miEAA, MNDR precursor

microRNAs (405):
hsa-let-7b, hsa-let-7c, hsa-let-7d, hsa-let-7e, hsa-let-7g, hsa-let-7i, hsa-mir-100, hsa-mir-106a, hsa-mir-106b, hsa-mir-10a, hsa-mir-10b, hsa-mir-1179, hsa-mir-1180, hsa-mir-1181, hsa-mir-1207, hsa-mir-122, hsa-mir-1224, hsa-mir-1227, hsa-mir-1228, hsa-mir-1229, hsa-mir-1234, hsa-mir-1236, hsa-mir-1245a, hsa-mir-1245b, hsa-mir-1246,
hsa-mir-1247, hsa-mir-1249, hsa-mir-1256, hsa-mir-1258, hsa-mir-125a, hsa-mir-125b-1, hsa-mir-125b-2, hsa-mir-126, hsa-mir-1260a, hsa-mir-1266, hsa-mir-127, hsa-mir-1271, hsa-mir-1273c, hsa-mir-128-2, hsa-mir-1286, hsa-mir-1287, hsa-mir-1290, hsa-mir-1293, hsa-mir-1296, hsa-mir-1297, hsa-mir-1299, hsa-mir-1301, hsa-mir-1303, hsa-mir-1305, hsa-mir-130a,
hsa-mir-130b, hsa-mir-132, hsa-mir-1322, hsa-mir-1323, hsa-mir-134, hsa-mir-135b, hsa-mir-136, hsa-mir-139, hsa-mir-140, hsa-mir-141, hsa-mir-142, hsa-mir-143, hsa-mir-144, hsa-mir-145, hsa-mir-1469, hsa-mir-146a, hsa-mir-146b, hsa-mir-1471, hsa-mir-147a, hsa-mir-147b, hsa-mir-148a, hsa-mir-148b, hsa-mir-149, hsa-mir-150, hsa-mir-151a,
hsa-mir-151b, hsa-mir-152, hsa-mir-154, hsa-mir-155, hsa-mir-15a, hsa-mir-15b, hsa-mir-17, hsa-mir-181a-1, hsa-mir-181a-2, hsa-mir-181b-1, hsa-mir-181c, hsa-mir-181d, hsa-mir-182, hsa-mir-1827, hsa-mir-183, hsa-mir-185, hsa-mir-186, hsa-mir-187, hsa-mir-188, hsa-mir-18a, hsa-mir-18b, hsa-mir-1909, hsa-mir-190a, hsa-mir-190b, hsa-mir-191,
hsa-mir-1915, hsa-mir-192, hsa-mir-193a, hsa-mir-193b, hsa-mir-195, hsa-mir-196b, hsa-mir-197, hsa-mir-199b, hsa-mir-200a, hsa-mir-200b, hsa-mir-200c, hsa-mir-202, hsa-mir-204, hsa-mir-205, hsa-mir-208a, hsa-mir-208b, hsa-mir-20a, hsa-mir-20b, hsa-mir-21, hsa-mir-210, hsa-mir-211, hsa-mir-2110, hsa-mir-212, hsa-mir-214, hsa-mir-215,
hsa-mir-216a, hsa-mir-216b, hsa-mir-217, hsa-mir-22, hsa-mir-221, hsa-mir-222, hsa-mir-223, hsa-mir-224, hsa-mir-2355, hsa-mir-23a, hsa-mir-23b, hsa-mir-25, hsa-mir-26b, hsa-mir-27a, hsa-mir-27b, hsa-mir-28, hsa-mir-2861, hsa-mir-296, hsa-mir-297, hsa-mir-298, hsa-mir-299, hsa-mir-29a, hsa-mir-29b-1, hsa-mir-29b-2, hsa-mir-29c,
hsa-mir-300, hsa-mir-301a, hsa-mir-301b, hsa-mir-302a, hsa-mir-302b, hsa-mir-302c, hsa-mir-302d, hsa-mir-302e, hsa-mir-302f, hsa-mir-30a, hsa-mir-30b, hsa-mir-30d, hsa-mir-30e, hsa-mir-31, hsa-mir-3148, hsa-mir-3151, hsa-mir-3163, hsa-mir-3186, hsa-mir-3196, hsa-mir-32, hsa-mir-320e, hsa-mir-323a, hsa-mir-323b, hsa-mir-324, hsa-mir-325,
hsa-mir-326, hsa-mir-328, hsa-mir-330, hsa-mir-331, hsa-mir-335, hsa-mir-337, hsa-mir-338, hsa-mir-339, hsa-mir-33a, hsa-mir-33b, hsa-mir-340, hsa-mir-342, hsa-mir-345, hsa-mir-346, hsa-mir-34a, hsa-mir-34b, hsa-mir-34c, hsa-mir-361, hsa-mir-362, hsa-mir-363, hsa-mir-365a, hsa-mir-365b, hsa-mir-367, hsa-mir-369, hsa-mir-370,
hsa-mir-371a, hsa-mir-372, hsa-mir-373, hsa-mir-374a, hsa-mir-376b, hsa-mir-376c, hsa-mir-377, hsa-mir-378a, hsa-mir-378b, hsa-mir-378c, hsa-mir-378e, hsa-mir-378f, hsa-mir-378g, hsa-mir-378h, hsa-mir-378i, hsa-mir-379, hsa-mir-381, hsa-mir-382, hsa-mir-383, hsa-mir-384, hsa-mir-3940, hsa-mir-409, hsa-mir-410, hsa-mir-411, hsa-mir-421,
hsa-mir-422a, hsa-mir-423, hsa-mir-424, hsa-mir-425, hsa-mir-4257, hsa-mir-429, hsa-mir-4306, hsa-mir-431, hsa-mir-432, hsa-mir-433, hsa-mir-448, hsa-mir-449a, hsa-mir-449b, hsa-mir-449c, hsa-mir-450b, hsa-mir-451a, hsa-mir-451b, hsa-mir-452, hsa-mir-454, hsa-mir-455, hsa-mir-483, hsa-mir-484, hsa-mir-485, hsa-mir-487a, hsa-mir-487b,
hsa-mir-488, hsa-mir-489, hsa-mir-490, hsa-mir-491, hsa-mir-493, hsa-mir-494, hsa-mir-495, hsa-mir-497, hsa-mir-498, hsa-mir-499a, hsa-mir-499b, hsa-mir-500a, hsa-mir-500b, hsa-mir-501, hsa-mir-502, hsa-mir-503, hsa-mir-504, hsa-mir-505, hsa-mir-506, hsa-mir-507, hsa-mir-508, hsa-mir-510, hsa-mir-511, hsa-mir-513b, hsa-mir-513c,
hsa-mir-517a, hsa-mir-517c, hsa-mir-518b, hsa-mir-518c, hsa-mir-518e, hsa-mir-518f, hsa-mir-519b, hsa-mir-519c, hsa-mir-519d, hsa-mir-519e, hsa-mir-520a, hsa-mir-520b, hsa-mir-520c, hsa-mir-520d, hsa-mir-520e, hsa-mir-520f, hsa-mir-520g, hsa-mir-520h, hsa-mir-522, hsa-mir-523, hsa-mir-524, hsa-mir-525, hsa-mir-526b, hsa-mir-527, hsa-mir-532,
hsa-mir-539, hsa-mir-542, hsa-mir-544a, hsa-mir-544b, hsa-mir-545, hsa-mir-548b, hsa-mir-548c, hsa-mir-551a, hsa-mir-552, hsa-mir-557, hsa-mir-561, hsa-mir-564, hsa-mir-567, hsa-mir-569, hsa-mir-570, hsa-mir-571, hsa-mir-574, hsa-mir-575, hsa-mir-577, hsa-mir-582, hsa-mir-583, hsa-mir-584, hsa-mir-589, hsa-mir-590, hsa-mir-591,
hsa-mir-592, hsa-mir-593, hsa-mir-595, hsa-mir-596, hsa-mir-598, hsa-mir-599, hsa-mir-600, hsa-mir-601, hsa-mir-602, hsa-mir-603, hsa-mir-605, hsa-mir-608, hsa-mir-610, hsa-mir-611, hsa-mir-612, hsa-mir-614, hsa-mir-615, hsa-mir-616, hsa-mir-617, hsa-mir-619, hsa-mir-621, hsa-mir-622, hsa-mir-624, hsa-mir-625, hsa-mir-627,
hsa-mir-628, hsa-mir-629, hsa-mir-630, hsa-mir-632, hsa-mir-633, hsa-mir-635, hsa-mir-636, hsa-mir-637, hsa-mir-638, hsa-mir-640, hsa-mir-641, hsa-mir-642a, hsa-mir-642b, hsa-mir-646, hsa-mir-647, hsa-mir-648, hsa-mir-650, hsa-mir-652, hsa-mir-654, hsa-mir-655, hsa-mir-657, hsa-mir-658, hsa-mir-659, hsa-mir-660, hsa-mir-661,
hsa-mir-662, hsa-mir-663a, hsa-mir-663b, hsa-mir-668, hsa-mir-671, hsa-mir-675, hsa-mir-708, hsa-mir-711, hsa-mir-718, hsa-mir-744, hsa-mir-758, hsa-mir-760, hsa-mir-765, hsa-mir-766, hsa-mir-767, hsa-mir-769, hsa-mir-873, hsa-mir-874, hsa-mir-885, hsa-mir-922, hsa-mir-92b, hsa-mir-93, hsa-mir-933, hsa-mir-935, hsa-mir-942,
hsa-mir-95, hsa-mir-96, hsa-mir-98, hsa-mir-99a, hsa-mir-99b
